Organism: Saccharomyces cerevisiae S288C
Source: Gene Ontology annotations
Aspect: molecular function
Evidence codes: IEA electronic annotation

Genes annotated directly: enables, IEA (23):
HOM2, IDH2, TDH3, ARG56, IDH1, TDH2, YGL185C, GOR1, TDH1, LEU2, GPD1, MAE1, SER33, HST2, IDP2, IDP3, SER3, HIS4, IDP1, GPD2, LYS12, FDH1, YPL113C

Further genes annotated to more specific terms (5):
HOM6, HST1, HST3, HST4, SIR2

GO term: NAD binding
Binding to nicotinamide adenine dinucleotide, a coenzyme involved in many redox and biosynthetic reactions; binding may be to either the oxidized form, NAD+, or the reduced form, NADH.
Identifier: GO:0051287
Synonyms: nicotinamide adenine dinucleotide binding
Parent terms: is a adenyl nucleotide binding
Child terms with annotated genes: NAD+ binding (6)
